BL7869 (RAPGEF2)
Homo sapiens, Harmonizome dataset NURSA Protein Complexes

Set type: protein complex
Association: protein-protein complex associations by identification of protein in complex recovered using IP-MS
Measurement: protein complex by immuno-precipitation followed by mass spectrometry

Genes (202):
EEF1A2, RUVBL1, C12orf43, HNRNPK, SBSN, NOP2, NUCLEOLIN, HIRA, POLR2E, HSPB1, HNRNPU, UBN1, PRPF19, PUM1, DNAJA1, HSPA1B, HSPA8, PPP1CB, SPOUT1, CDC5L, MAPRE3, TMPO, FASN, RRP1, CNOT1,
POLR1B, PBRM1, RUVBL2, FGA, DDX3Y, CLTC, NOP56, ACTG2, RFC4, HSPA5, PCMTD1, SPTAN1, ACTB, TLE3, PHGDH, RBM15, SPTBN1, TOP1, CYB5R4, RBM28, NOLC1, H1-6, HSD17B4, TRIM21, HNRNPM,
SNRPB, ELOC, RBM25, H2AC7, RGPD8, HSPA4L, RPS3A, INF2, SNRPA, HSPA2, POLR3A, ZC3H13, KPNA2, RFC1, DDX17, JUP, GTF2H4, TUBB6, KRR1, LARS1, DKC1, DDX21, CABIN1, SPIN1, TRIM39,
NAT10, RPL13, UBN2, HSPA1L, POLR3C, MAGED2, GTF2I, PHLDB1, POLR1E, CAPNS1, TAF6, RFC3, DIAPH1, RPL8, POLR1C, CPD, OTUD4, CCT2, NPM1, CHTOP, ELAVL1, URB2, PCMT1, SPINDOC, PCBP1,
ZNF276, POLR3B, EEF1A1, NMNAT1, CAPN1, TUBA1C, EIF2S2, CNOT2, CCT3, SYNCRIP, POLR1A, DDX18, DCD, PCBP2, URB1, MTRES1, RFC2, FLNA, CLASP1, KPNB1, CAST, UBQLN1, DNM2, HSPA1A, NKAIN3,
UCP2, MDC1, UBQLN4, NUMA1, MATR3, PRPF40A, TUBB, PWP2, FLNC, LMNA, DSP, EIF4A1, CUX1, POLR3F, TOP2A, MKI67, SLTM, CCT8, CLTCL1, TRIM29, NOP58, FUBP1, HSP90AB1, KARS1, POLR1G,
TBL3, RBM10, POLDIP3, CCT5, POLR2H, CCT4, DDX5, IQGAP1, RPL7, TACC3, CUL5, EIF4A3, RARS1, RRP1B, PATL1, MIDEAS, POLR3D, IFRD1, CCDC88C, EIF2S3, RAB1A, UBAP2L, RAPGEF2, TUBA3E, TUBB7P,
NONO, PLOD3, FBL, HSP90AA1, DDHD1, FHL3, RPS2, TUBB2A, WDR36, NME1-NME2, TRIP12, SEC16A, RBM27, RPL7A, WTAP, KIF11, ATE1, TCOF1, RBBP4, U2AF1, TARDBP, DIS3L2, TUBB4B, HSPA6, CXCR2,
PHF8, ACTL6A
